Organism: Rattus norvegicus
Source: Gene Ontology annotations
Aspect: cellular component
Evidence codes: IEA electronic annotation; ISO sequence orthology

Genes annotated directly (3):
- Tnc: part of, IEA; ISO
- Tnn: part of, IEA; ISO
- Tnr: part of, ISO

GO term: tenascin complex
A homotrimeric or homohexameric extracellular matrix complex involved in cell adhesion and cell migration. In mammals, four complexes exist: Tenascin-C, Tenascin-N (also known as Tenascin-W), Tenascin-X and Tenascin-R.
Identifier: GO:0090733
Parent terms: is a protein complex involved in cell-matrix adhesion; is a extracellular protein-containing complex; part of non-collagenous component of interstitial matrix
